# USF2 (upstream transcription factor 2, c-fos interacting) (part 6 of 7)

Organism: Homo sapiens
Source: GTRD 20.06
Method: at least one ChIP-seq meta-cluster of the factor in the promoter, -1000 to +100 bp from the transcription start site

Bound genes, continued:
CCDC28B, DPH6-DT, PGGT1B, PRPSAP2, SCNN1B, ATP2B1-AS1, DSCC1, S100A6, LOC646548, MICALL1, SH3D19, NHLRC3, MARS2, TTC14, LOC124904478, CACUL1, ENSG00000260927, BCL7C, NKX2-6, TMEM123, MIR3613, GCNT3, RCBTB1, FCHSD2, SPTLC1,
ENSG00000280132, ENSG00000260219, PEX1, DNAI4, SUFU, AL353052.2, RALGDS, MAP3K7, FTSJ3, ENSG00000280359, RP2, DUSP23, ZFAND3, ZBED5, B4GALT2, SEC22B, METTL2B, AC120024.1, VEGFB, PSAPL1, HDAC5, FHOD1, ARSK, ERCC1, ANKMY2,
TNFAIP1, CHKA, KLHL6, SAAL1, PTTG1IP, SLAIN1, ENSG00000259685, HMGXB3, AC135048.3, CD36, LINC02831, ANTXR2, AKR1D1, GMPR, PPM1A, TPK1, ABCC3, MNS1, SLC16A7, ATP6V1D, MPHOSPH10, RN7SKP11, DNAJC16, ENSG00000273269, ABCA11P,
HSPA1A, C1orf216, RNU7-103P, PPCS, SH3KBP1, PRH1-PRR4, AC009088.3, IFTAP, ARID3A, AL109614.1, ZNF830, SMPD3, DMRTA1, CPAP, BCL11B, EDF1, LCMT2, GABPB1, SERPINH1, CRYZL2P-SEC16B, MFF-DT, SKIL, SEPTIN9, C1orf50, PDIA2,
ASB13, TARS3, CDK5R2, ENSG00000214369, TBX5-AS1, MAGT1, LMLN, AL732314.6, SEPSECS, DGKA, GABPB2, TACR2, SNX6, ENSG00000279962, CTB-30L5.1, MT-CO2, POLL, CHERP, PXYLP1, SRI, NAA60, UBQLN1, ENSG00000215177, LRRC4, IGLV6-57,
ENSG00000280053, LRRC37A6P, AL691432.2, ENSG00000280302, FANK1, CDC14B, ZNF174, IGLV1-51, BAX, LRIG3-DT, SRP9, LYRM2, STARD7, PTPRS, TMEM129, LTB4R, ENSG00000256827, CABLES1, FBXL12, AC064807.3, DCTPP1, ZNF354A, ALG10B, CLEC2D, SEPTIN11,
TSPO2, SH3BGRL3, PALLD, GOLGA8B, MIR4514, TRAPPC2L, ZNF709, FYCO1, NUDT3, MIR4716, KLF2-DT, FASTKD1, ERC1, NETO2, RN7SKP175, CBX6, JADE3, SUPT7L, PTP4A1, SORBS3, PCK1, EIF3H, DOK3, NOXO1, GPR150,
AC027307.1, SPRYD4, ZNF599, CDC123, KIAA0040, PNMA2, LINC00689, DGLUCY, TP53BP2, ENSG00000220204, DNAAF8, AC007036.1, C5orf47, SYN3, BIRC5, ZNF652-AS1, ARF4, SLC49A3, MRFAP1L2, ARPC3, CACNA1D, RNU6-993P, TOX4, ZFP41, AC083880.1,
WAPL, FABP5, MBD3L1, ELOVL5, WDR90, NECTIN2, TMX2, LINC02777, CNOT2, CERS5, AC069185.1, POLDIP3, LINC00327, ZBTB7C, PPM1L, ABCC5, ENSG00000281126, RAD51AP2, SYK, RSBN1L, AL031665.2, CASS4, ZNF185, U47924.2, CHMP2A,
CYRIB, KCNA7, PINX1, ANKRD28, AL137802.2, HPCAL4, PRR4, MBNL2, SERTAD2, RRAD, AC084262.1, EGR2, ZBED8, ASAP2, AREL1, ZWILCH, AC012615.2, SPOUT1, BLK, BCL7B, ENSG00000168852, MMD, CCDC185, CLN3, BAIAP3,
C12orf60, BTRC, DNAH12, RAD52, MIR4656, LINC02579, ENSG00000248873, WDR73, FAM168B, SNORD2, SNORD1B, AC134772.1, AC008734.2, CTR9, NEDD9, SH3GLB1, AC006504.7, P2RY2, PARD6B, CIP2A, SWI5, NRROS, ENSG00000283142, ENSG00000258981, PPP3R1,
MROH8, FAM107B, ENTPD3-AS1, NT5C3B, WDR5B, AC092652.2, ENSG00000251357, SDE2, PALB2, EDEM3, PIH1D1, CMPK2, RFC3, ENSG00000258704, MIR3065, ALS2, AC010761.2, NUP58, AMBRA1, FBXL9P, FOXD3, RAMP2, SAXO2, RXRB, SOS2,
PTDSS1, ENSG00000245904, PRKAR2A, TM7SF3, AL357140.2, MIR4736, RNASE9, IL20RA, AC025283.2, MIR4538, VASN, RNF175, CHKB-CPT1B, ENSG00000259532, FILIP1L, AC113346.1, UBR7, MIR210HG, MRGPRG-AS1, NOC2L, SLC27A2, HSCB, EEF1D, TSPYL2, ZNF747,
MIR6779, ENSG00000279565, NR2F6, PFDN4, RPL36A, TPGS1, SUDS3, LOC124902280, TRAF7, ENSG00000237590, EGFLAM-AS5, LINC00570, CNTNAP5, TGFBI, LOC107986277, IRS4, LRP11, SNX16, TUBAP12, AL592464.2, HNRNPUL2, LOC102723324, FOXA3, MID1, BMAL2,
EXOSC2, SPPL2B, MRPL39, SEMA4B, COX18, ENSG00000223935, APBB1IP, ENSG00000280893, ENSG00000227543, AL355490.2, VWA7, USP33, CNTNAP2, SPON2, MICOS10-DT, PDE6B, TIPRL, AC004053.1, SCNN1G, LOC124904039, CBLL1, PTTG1, SOCS5, ASPG, ENSG00000267751,
TDRD3, ZNF665, RNF225, MEIOC, ENSG00000154874, CMAS, ADCY1, ENSG00000229365, GNS, HECW2-AS1, BCCIP, UNC5CL, BTN3A1, CD300LG, NEAT1, SLC39A1, ENSG00000275419, ITGA9, CYP2E1, PGP, TICRR, SUN1, DRD4, KBTBD11-OT1, NBPF11,
YJU2, PPP1R13B-DT, FBXO7, MT-ND1, ESPN, SGSM3, LINC02395, AL645939.4, ENSG00000271049, MIB1, PAFAH1B1, ZSCAN1, NPAS2, INO80D, DNAJC10, ENSG00000260018, ARPC1B, ZFAND5, SIAH1, ENSG00000228055, ZDHHC19, SNX5, MOB3C, ENSG00000247735, LINC00304,
ERI1, RPL12, ZNF140, GALP, PLEKHG6, GRK6, ZMYND19, LOC100422399, ANKRA2, AC122688.2, MAEL, TMEM18-DT, SLC67A1, PSMD3, PIP5K1B, ZNF430, THAP10, SCARNA17, CPEB4, SCAMP5, TMEM120B, AC026316.2, RNF5, UPK2, HMMR,
LRRC63, AC036222.1, ENSG00000233098, PTPN9, PELI1, ZNF701, AC011396.1, NDUFB8, ENSG00000275515, NEU1, DENND5A, WRN, ENSG00000232118, TMEM134, ARHGEF33, NIFK-AS1, PSME4, REG4, AC008655.2, POLR1F, LGALS8-AS1, METTL25, SMIM30, ESCO1, FDX2,
AC021549.1, ZNF142, H2BC10, UTRN, ENSG00000186184, ENSG00000250910, FOXN2, CALCOCO1, AC090617.1, ARHGAP28, FOXK1, MIR1238, ZNF69, SLC7A1, PILRA, SCRIB, DEMA1, ENSG00000269968, SRP68, PRKAR1B, LOC101927793, AC083862.2, ENSG00000260469, CCT6A, NFIL3,
SLC12A8, SLC36A4, UACA, ENSG00000282682, FOSB, RNF19B, PTGER1, RPS15A, NECAB3, JADE1, MIR3180-4, FST, CLDN1, CFLAR-AS1, ENSG00000272734, UNC93B1, AC007220.1, ENSG00000181222, STAT4-AS1, LYPLAL1-DT, SLC34A1, HOXC13, AP003419.2, SNHG19, C2CD2,
ARRB2, PROSER2-AS1, ENSG00000237126, H2AC8, WSB2, MLH1, LINC02015, MTPAP, BMP8A, LINC02052, ZCCHC2, SLC41A1, NODAL, WSB1, PIF1, BDH1, TSPO, ENSG00000267228, NUP43, MRPL37, ITGB1BP1, TUBD1, ELOA-AS1, NOAZFP, CTPS2,
USF2, ACOX3, CDC42BPA, ULK1, LRRC37A5P, DCTN4, ENSG00000276105, LY6G5C, ZPR1, PIN1-DT, LDHBP1, ENSG00000203395, EXOSC6, NDUFB5, PCBP2, NUDT9, LRRC59, PNCK, NT5C1A, IP6K3, NDUFV2, FAM3A, MEIG1, ITPKB, GNPTG,
FBXO2, CPSF7, TRNT1, POGLUT1, RPL23AP82, SLC30A6-DT, LINC02909, RNU6-869P, SQSTM1, CYB5R1, ZNF605, RNF128, DRAP1, GAR1-DT, CFAP20DC, ZNF19, P2RX5-TAX1BP3, ACOX1, PHB1, AC134407.1, CXorf38, RPS27P30, SLC75A1, SMU1, LINC01234,
BOLA3-DT, IGFLR1, UBE2L6, TP53I3, HSPA13, SCLT1, PRR14L, CCNY, NSUN6, ZNF579, VAV3, ENSG00000215464, RPS20P29, RF02164, AVPI1, CSNK1D, PREB, ENSG00000228703, NR2C2AP, FOXJ1, RUFY4, MAPK11, ENSG00000203709, PLSCR3, ENSG00000266969,
ZNF823, SNHG12, MFSD11, LINC00665, NEK2-DT, SPTB, AC005837.4, AP1M2, CDK2, TP53I11, PPP2R1A, RRP12, LOC105369728, STRN, YTHDC2, PAPPA, GALM, CTNNBIP1-AS1, CCDC152, AC015726.1, ALKBH2, PIEZO2, L2HGDH, DZANK1, PPP2R5A,
MAP3K1, MAP4K3, UBXN10, GATA5, ZNF791, MACF1, RPA3, LRRC28, CAPRIN1, XRCC3, PLK5, ENSG00000238048, ENSG00000184414, SYNGAP1, RIOX2, TRIM9, SFPQ, APLF, LYAR, TNK2, ANKRD36BP2, ENSG00000258665, SNORD15A, TRPM2, KRTCAP2,
TBX10, GPR15LG, ZNF440, UBA3, MARCKSL1, CLNS1A, USP2-AS1, ADM, OAZ2, IP6K1, JPH1, ENSG00000219487, TRNP1, ATG10, RWDD3-DT, TUFM, GAS2L2, ENSG00000260274, AP001107.4, ENSG00000266904, ZHX1, KIF23, AP001107.5, P3H4, ZNF790-AS1,
MIR6738, TMEM80, MIR7-3HG, ENSG00000244561, LPIN2, C9orf72, PTPRG-AS1, AP003119.1, SHOC1, ANKRD49, RAB1B, BTBD16, TENT5C, MIR4515, DLGAP2, ING4, PSENEN, PTPN23-DT, LINC02403, IGSF11, COG5, ZNF620, CDK14, THYN1, UQCC5,
PXN, GPAT3, EIF3F, OGT, GBA1, COPS8, GSTO1, DESI2, ASTN2, SARS2, ENSG00000236445, CRIP2, CCDC149, SENP7, ZNF850-DT, LHFPL5, MRPS18A, TMEM222, ERMARD, RPL35P1, ANAPC7, CD40, LINC00941, CHRNA2, RNU7-129P,
OTULIN, RAMAC, ENSG00000271002, RIDA, ENSG00000268230, GRPEL1, NAA25, IKZF2, KPNA5, PXT1, LRMDA, SLMAP, ENSG00000214439, LIG3, PABPC1, CCDC61, SMIM24, AC004825.2, DBF4B, VASP, LRRC78P, PKD1P6, TAB2, ENSG00000249846, ERRFI1,
ENSG00000224365, SEL1L2, ENSG00000267059, NUP214, INHBA, STYK1, PDZD9, AC064836.3, ENSG00000269580, SND1, AC027045.2, TBC1D5, YES1, AL138767.1, ENSG00000250622, VWA8, POLR1C, STMN3, KLHL9, UROD, AC034102.3, ENSG00000256385, Z99774.1, IL5, PDE2A-AS1,
EIF2A, TXNDC5, VPS11, ENSG00000232912, SMG9, ENSG00000226200, FAM21EP, PKMYT1, HSD52, SIVA1, CKAP2L, ENSG00000260404, SNRNP48, STN1, POLH, FPGS, EEPD1, RANBP6, ODAD1, SERPINA11, AASDHPPT, ADAM17, NR2F1-AS1, HINT3, GINS4,
MTA2, CCNB3, SPACA6, PIGK, PPIL3, RITA1, ENSG00000233613, LIG1, DCLRE1A, JKAMP, RAB33A, ENSG00000267101, AL034428.1, PPP1CA, INPPL1, ERG28, ENSG00000221990, RNF10, ZNF714, P3H2-AS1, ADRA2A, ZNF691, SRD5A3, SLC25A10, SPATA32,
RPP40, ARHGEF26-AS1, TRAPPC6B, C5orf63, MPPE1P2, ENSG00000279329, UFC1, ZNF540, LINC02026, GID4, AC091962.1, SULT4A1, TRIB3, CRABP2, ELOVL6, FA2H, OXTR, MYO1B, TEX11, ELP1, GRAMD4, ZBTB14, CDC5L, RNU6-327P, SYBU,
AC124798.1, FNDC3B, TSPOAP1, APC2, RAD50, ENSG00000235347, TNRC18, BTBD9, CYP3A51P, TTC39A-AS1, LETMD1, PVRIG, ZNF420, KIF1B, SLC71A2, TMC8, ZNF331, ATP5PB, POM121, GPX7, IL11RA, TMPO, IQCK, VPS4B, ZNF470-DT,
ENSG00000269307, OSCP1, NEMP1, TBX2, ZCCHC10, ROPN1L, USP46, RRM2, CCNB2, LOC102723834, ENSG00000267188, PAPSS1, LYPLA2, ARL4D, ACE2, ENSG00000226465, AC010894.3, GAL3ST1, FRG1HP, REEP6, PPP1R37, NPY2R, ENSG00000228616, HK1, XTBD1,
FLT3LG, DPP3, INO80B, ENSG00000224157, GAS2, TRMT10A, PSMD10, TRIP13, MAST1, HIST1H3C, HTT-AS, MIR320A, COMMD1, CCDC171, SETMAR, DLAT, BRD3OS, EXTL3-AS1, AC005618.1, AC243547.2, TTC34, RPL5, ENSG00000245958, BOD1, FAM124A,
FAM234B, KIF11, LINC01970, GMDS, NSMCE1, CNR1, ENSG00000245322, IGLV1-40, AL359643.2, CSKMT, PPM1J, CREG1, UBXN10-AS1, HK2, AMER3, SSU72, PHF10, FN1, ENSG00000271741, INSC, MAGOH-DT, HBEGF, DDX39B, ZNF891, KDM4C,
DARS1, BAIAP2L2, PRPF3, RFNG, PPP1R11, CCNK, IQCH, DR1, CALCB, PLEKHN1, PFN1, ELMOD1, THOC2, ARID1A, RAD17, LOC100996660, SNX19, LAMTOR3, FAM86KP, TUBA3D, ZNF565, PRKAR1B-AS1, FAM111A, EME1, KIF25,
MRPS31P5, TXNRD1, CTDSPL2, KDM4A, MELTF, KRT222, CELSR2, LINC01637, ABCA5, PIGL, TAF1A-AS1, CZIB, PITX3, SLBP, LINC02863, RPL4, GNPNAT1, MIF4GD-DT, RPL30, ENSG00000203804, CITED2, ENSG00000231031, TM9SF2, AC009126.1, TXNL4A,
CDCA2, AC116351.2, Z85994.1, KIF2C, GLRA3, OSTF1, IRF3, KCTD13, CBR1, STX4, AC017104.1, CNGB1, APP, ENSG00000228782, TACC1, FCHSD1, ARHGEF2-AS1, MYEOV, ENSG00000063587, CSTF2, AC018553.1, TRPV3, KRTAP5-AS1, CELF1, GPAM,
LUC7L2, ARMC3, AC005253.1, PIGO, AC004263.1, LINC00869, SPSB1, HECTD4, SMIM13, GALNT6, TMEM68, INTS6L-AS1, PUM3, NPAT, M1AP, CCDC180, ABHD11, DYNC2I1, CRISPLD1, RNVU1-6, CNOT4, AC244453.2, SLC25A5-AS1, XPOTP1, SLCO3A1,
GOLT1B, PRR14, ANKRD37, UGT1A1, MX1, NEK1, ENSG00000243479, SLC22A5, TBC1D24, INTS1, SLC43A1, SDHB, POLE4, MMACHC, MMEL1, MIR548AW, SPC24, ENSG00000236200, CEP57L1, SDHAF3, THAP12, CLPTM1, ZKSCAN2, AP3B1, DEF8,
AC128687.2, ALKBH4, ENSG00000120341, AC068205.1, COG4, H4C4, RGS6, ENSG00000258653, ENTPD5, USP13, ENSG00000267506, ENSG00000280987, ENSG00000256100, HACE1, ENSG00000228043, AMFR, SIRT4, AC008280.3, TTLL9, SLC43A3, NDUFA13, AP1S1, ARHGEF1, ZBTB33, PRRT2,
RCC1L, SLC25A42, LOC112268136, C18orf32, RCN1, C12orf75, RPA2, PKHD1L1, MAST2, ENSG00000267022, ENSG00000275468, MTRF1, PRTFDC1, TUBB6, LGR6, SACK1G, AL512625.2, MYBL1, OLFML2B, ATP5ME, RRP15, STARD9, LAMA5, BMP7, DOCK3,
RPS20, SMG6, LAMA4, TJAP1, ENSG00000180385, AL139246.5, MAP3K13, ENSG00000236514, ERCC4, SLC6A8, ATP2A1, UXT-AS1, CPNE8, RPL7AP55, SULT2B1, RNA5SP441, YWHAB, ENSG00000248503, ATP5F1C, TMEM71, CLK4, IRF6, ZNF234, ZNF76, RPL37A-DT,
CAMK1, DNAJB9, QRICH1, MAP1LC3A, WIPF1, DGUOK-AS1, MGST3, SIM2, DHX58, MTAP, ZNF283, HHLA1, WDSUB1, GUSBP2, CARMIL2, FASTKD3, MAPK14, MPHOSPH6, ZNF767P, ALLC, SPEG, ENSG00000276496, SH2D5, IER2, CWC15,
MIER3, CFAP90, UQCC4, ANKRD63, GNB4, H2BC12, BLMH, LINC00863, TRIM25, LOC100420845, UBTF, IDNK, ABCB10, TMEM260, DTYMK, CCSER2, SEC31A, PHF13, ENSG00000236617, LOC100419928, ZNF341-AS1, AC004801.3, NEDD1, DNAJA4, NIBAN1,
OGFOD3, OARD1, ZBTB3, COPA, HEXIM2, RAB17-DT, ENSG00000251015, ARFGEF2, EDC4, AC005486.1, ENSG00000280187, ENSG00000257137, SH3TC2-DT, MT-ND4L, WDTC1, ANKRD65, ATP8A1, ARHGEF9, NXPH1, DCAF11, ATP6V0C, GADD45A, P4HTM, RIMBP2, AC008667.4,
GPSM2, TMEM11-DT, MRPL21, NEK4, U62631.1, ATG7, SLEAR, ATP5F1A, LOC100130357, EYA4, CDCA8, BLTP3B, ZNF682, HLA-B, HPN, EIF3K, EPOR, MIR3936HG, YPEL3-DT, MBLAC1, NUCB2, SRSF5, ELMO3, ACADSB, ATXN7,
TERLR1, ENSG00000227702, ERGIC3, MACC1-OT1, ZC3H18, BFSP2, CYP27A1, ENSG00000276116, BOP1, ENSG00000223475, MOCS2-DT, ENSG00000269921, TFRC, FAM120B, HENMT1, KRT18P67, CACNA1H, FBXO22, BCAT2, TMEM106C, CFAP69, RND2, SNORD12C, AC243829.1, TMEM263-DT,
ATP8B1, TFAM, AKR7L, DNM1L, MRAP, ATXN2, UBA7, MED21, WDR87, COL6A2, ATF7IP, RUSF1-DT, HCN3, DDX60L, PNP, C12orf43, MTND5P11, SMIM5, PIGC, ARL5B, BSN-DT, DDX46, ENSG00000267340, METTL8, ENSG00000267002,
EIF5A2, AF279873.3, ZC3H12A, ADAMTS1, FBXO44, ZC3H4, ENSG00000263063, ACAP2, ENSG00000273184, SMIM12, TAT-AS1, AC142472.1, ZBTB44, RWDD1, COPS8-DT, LRRC14B, ZNF217, ZNF644, ENSG00000224565, MCM3, FBN3, ENSG00000264668, ERV3-1, ENSG00000272967, ENSG00000203321,
MROCKI, GORASP1, PRKCQ, STAG1-DT, ATP13A3, RRAS, TRMT61A, CBR3-AS1, PCGF3, NORAD, MT1G, ITPRIP, PTGR1, AC005606.2, MCC, RAB36, CCT6P3, AC139530.1, CDC25B, KAT14, CUL2, AC022098.2, SMG1P3, TDRKH, DICER1,
CNOT3, RDH5, ENSG00000252192, LOC102723305, MAK16, ENSG00000280032, ENSG00000224807, CYP27C1, HINT1, CLASP2, AL109945.1, LINC02168, LRGUK, GVQW3, KDM4D, MYBL2, SCOC, CATIP-AS1, NAXD-AS1, ITPR2, GDAP1, MALAT1, LINC00847, BARHL1, NEMF,
XPNPEP1, PPP1R10, DIABLO, SKI, AC010547.2, CEACAM19, JAG2, MRPS21, DNAJC19, SMIM43, CERS1, JAK2, AL118558.3, SNHG10, CDC42, BEND3, SECISBP2L, ZKSCAN1, AUTS2, XPO4, ZSCAN12, MIR4539, ENSG00000254935, AC016737.2, ENSG00000234695,
MICAL3, EHMT1, LAD1, EBF2, AC007563.2, PDGFA, ACHE, RPL34-DT, ENSG00000245750, LINC01944, RBM27-POU4F3, ENSG00000232104, MIR1260B, RAB37, ENSG00000226864, STARD3, GAS5, ENSG00000269514, MPO, HSD17B4, THADA, PROZ, SNORA16A, HSBP1, COL5A3,
HOXC5, NCAN, MMP14, KATNIP, STK10, APOA5, CBX1, KCNK12, CERS6, FAM114A2, ZNF221, TMEM33, TRIM8, NSUN5, LOC102724087, PPIL4, LAT, ZNF503, AP003472.2, SMPD1, EFCAB10, ZNF627, ENSG00000254363, AC009152.1, ENSG00000249572,
SUPT5H, MGME1, ZNF195, ARID2, AL627171.1, ENSG00000226212, ENSG00000272562, SPIRE1, RNASEH2B, MT-TL2, MICALL2, ENSG00000259826, ACTR8, JOSD2, ENSG00000254760, LANCL2, RAPH1, AC026458.2, GID8, CCER2, MIPOL1, BORCS8, KRR1, ENSG00000271443, USP2,
SNRPB, AL513320.1, CPSF6, RSF1, PHF1, CLN6, ADAM9, TVP23B, DPH7, ZNF672, MRPS28, RN7SL663P, PLIN2, ENSG00000258202, CHSY1, ENSG00000254553, ADH5, MRPL19, KPNB1-DT, SDK1, ENSG00000225864, ATG14, FRMPD3, PTBP3, ZSCAN18,
JRKL, PNPLA2, DPEP2, UBXN1, RNU4-67P, SOD2, AP5S1, AP3S1, SFT2D3, MARVELD3, RNF213-AS1, RAB33B, ISOC1, VPS72, AP001267.4, MED13L, CPSF1, ITGB3BP, ASB8, GFI1B, CHKB-DT, FLJ38576, ATXN3, GPAT4, AFP,
DPH5, CD300C, INPP5B, SF3B3, ZNF251, EEA1, GDPD1, ANKRD33BP1, SACS, MARCHF8, AL512604.3, TM4SF19, AC053503.5, HELLS, MIR3180-5, WWC2, WBP1, COPS9, SAR1B, LINC03033, GPC1, ENSG00000256128, RAPSN, RAB5IF, ARFIP1,
GPR143, NDUFA12, AC005332.4, NGDN, HOXA5, TRABD, RNASE11, TIMM10B, TCEANC, LOC124904634, LAMTOR4, USP5, PRSS30P, MIR210, RNF215, ZNF24, PLEKHA6, ENSG00000233117, ENSG00000257800, ATP2A2, DMTF1, LRRFIP2, RAET1E-AS1, DYRK2, LOC101927259,
RNA5SP486, RELA, BLVRA, ENSG00000278962, SCO1, SYT11, Y_RNA, KLHL35, CHLSN, EEF1A2, ENSG00000235181, UQCC6, STRADA, ITFG1, BORA, BTD, TCF4, ADISSP, PIK3AP1, RAC1, HOXA6, MTA3, RNF113A, HNRNPLL, TCTN3,
SHPRH, AC012485.1, NRARP, PBLD, RPL23AP5, ZNF426-DT, CHN2, CXCL16, LOC105370047, CMC2, ALAD, ENSG00000272677, ADAMTS13, ZNF320, ENSG00000283208, DHODH, SIGLEC6, B4GALT4, SLC12A5-AS1, AC133552.5, CNTNAP5-DT, WASHC2C, AC011374.1, NDUFB11, AC074212.1,
MACO1, LINC02068, MYBBP1A, GOLGA4, PPP2R2B, AC079305.3, C1orf35, HSP90B1, S100A4, ENSG00000267314, CEP44, TROAP, STX11, TTI2, POLE, NLGN2, KLHL18, CARMIL1, BBOF1, ALDH2, ECEL1P2, E2F5, ANKRD13D, ENSG00000244265, FBXL8,
RAD51, RPS2P37, GPR158, AC068473.5, ADGRB3, LITATS1, LINC02029, DPP9, ENSG00000215447, CDKN2C, AP3D1, RPS24, PWWP2B, RNU6-112P, TENM4-AS1, AC016027.1, ENSG00000241146, ENSG00000137843, ENSG00000242797, LINC02764, SEC24D, TTC36-AS1, ENSG00000283108, ENSG00000279067, USP47,
CBX3P2, HES4, MTHFD1L, ENSG00000256083, ELP5, ZNF207, LEMD1, ZSCAN5A, USP43, DNAAF19, APOE, ELN-AS1, AC040977.1, WEE1, RAVER2, ZNF780B, ENSG00000273571, LRPPRC, SLC38A11, MSL1, LIG4, AC005785.1, OBP2A, GFUS, TOP3A,
SBDS, RASL10B, PRXL2C, CNNM4, TMEM8B, CDCA4P1, AKAP12, ENSG00000242507, LINC02593, AC074050.2, HPDL, C11orf52, PTPN13, GLRB, PARG, LINC00467, SLC25A25, FMNL3, BUD23, UBL7-DT, ABHD4, BLVRB, INTS13, STAM-DT, LSM14B,
ATG5, IL32, SNHG28, SEPTIN1, LOC105370777, ATP6V0E2, TLR5, CA14, SYCE3, TRIM69, HDDC2, SLC2A3, BST1, COX8A, UBE2N, TSNAX-DISC1, FERRY3, UBE2Z, LMAN1, FBXL3, GCNT1, PFKP, METTL16, PPM1D, ZNF814,
ZNF501, ENSG00000266304, DHX36, MICOS10, ZNF496, PAN3, EID2B, AC009120.5, THAP1, ANXA2R, NPPC, SCARNA2, PXDC1, AC021594.2, SLC25A38, ENSG00000272657, ZBED5-AS1, ASCC1, KIAA1328, ENSG00000254286, ENSG00000260735, SLC35F5, FER1L4, ENSG00000236168, CERKL,
ZNF213-AS1, CCL3L3, MTRFR, LPAR3, FZD7, RAP1A, AC093916.1, H4C16, NUDC, ENPP5, FKBP1B, IL21R, HNRNPL, MXRA7, GOLGA8A, FURIN, SIRAL1, RAB43, TLN2, PANK4, ENSG00000270243, ZEB2, TRIM33, CCDC13, DYRK1A,
DNAJC4, ENSG00000231802, AC009133.2, TPD52L2, PTGDS, ZNF586, ENSG00000214999, GATM, IGHV7-27, IGDCC3, ANKRD20A5P, FBXO10, WDR83, FBXL19, TBC1D23, GLUD1P3, PPIC, CCDC32, SYNGR2, RMC1, GRK1, ENSG00000253549, UNC45A, FOXD1, LINC01018,
ENSG00000238164, TSPYL1, RBM18, ENSG00000256633, ALKBH5, ZNF518A, SELENOO, ENSG00000258620, SYNJ2, TRPC4, HIBADH, ERBIN, AC010976.1, TBL2, COMTD1, LOC100421658, ENSG00000277142, ENSG00000263873, PPP3CA, GABRB2, N4BP2L1, SWAP70, OTUD4, RTL9, MRPL36,
MRPS10, FZD9, GCLM, GPATCH8, TLE2, CHST13, CCDC169, OIP5-AS1, ZFP28-DT, TBC1D14, TCF7L1-IT1, AC015912.1, ZNF514, FIBCD1, SUSD1, OLFML2A, CYP46A1, GBA1LP, KDELR2, HACD3, GABBR1, BACE2, PHC1, ENSG00000237525, AC009970.1,
AC091045.1, MAFK, FTL, LRIF1, MSH3, ITPR1-DT, VHL, MREG, ARRDC1-AS1, AC217774.2, BTG4, CTNNBIP1, SERHL, ACP1, ALKBH6, MRPS6, ZNF445, PTER, LOC105372705, ZDHHC21, SLC2A2, BID, FBXW5, DLG1, H2BC18,
ENSG00000259161, HYI, ENSG00000196951, GTF2A2, MYO15B, IFNWP19, TRAPPC5, FER1L6-AS2, VARS2, LGALS3, HCCS, ST7-AS1, ENSG00000156273, STX2, YIPF6, LIAS, ANKRD11-AS2, PELI2, NEK8, PSMA3, ENSG00000279334, RDX, MUC1, ENSG00000266013, USP6NL,
IMPACT, GTSE1-DT, LRIG3, STK40, LINC01990, TUBGCP3, HLA-DPA1, CABP1-DT, GMPR2, ENSG00000241859, MIR759, MPI, TTC9, MTMR7, SNORD36B, ENSG00000238287, NUP155, MINDY2, ZNF783, ZNF22-AS1, CARD14, CYBRD1, KEL, NARS2, TPM3P9,
ENSG00000225960, ENSG00000236352, EPCAM, BRCC3, IGHVII-60-1, ABCB9, ZMAT1, AKAP6, PPA2, RTN4IP1, VCF1, RBBP7, ENSG00000279865, FOXN3-AS1, ENSG00000253415, SAMD8, RAB21, DPM2, NCBP2, SGK3, CCDC88C-DT, ACAA1, LOC101927609, CAP1, FGL1,
BOLA3, LINC02643, ARRDC1, OMA1, TTC4, DDX23, BICRA, CFAP91, TMEM132A, GBX1, FBXO11, MIR933, BSN, AK6, RGS5, ENSG00000259867, ULBP3, IL18R1, MANBAL, ST6GALNAC1, ENSG00000268510, GALNT10, ENSG00000228624, CRYZL1, AL157400.1,
AC121761.2, INTS6, ACSF2, MIR4733, FYN, ENSG00000279959, MKS1, ZNHIT6, CEP89, PPP5C, CFAP58, FN3K, ORAI2, SNHG25, HAUS4, SLC30A6, ARHGEF12, ST3GAL1, GNB1-DT, VWA8-AS1, AGO1, AC008608.2, ADGRE1, PARM1, ENSG00000235944,
SEC61G-DT, SACK1H, ISCA1, MED17, SLC5A5, GOT1, P2RX4, ENSG00000275613, PML, AC016738.1, CCDC51, CCDC88C, ENSG00000237945, RASA4B, UBXN7-AS1, TMEM132B, PTRHD1, SEC24A, BCL7A, SRSF11, ART4, BZW1, MRPL42, APEX1, GTF3A,
IFT38, RAB29, CDC42SE2, FBXO25, ENSG00000230630, FITM2, PPP1R14D, ZNF276, MZT2A, CCN1, AL157813.1, CAAP1, RTL8A, ACTR5, TRAPPC11, ENSG00000256825, FBXO17, PMS2P3, UBA6, Z82214.1, SH2D2A, SLC16A5, RRBP1, REV1, MGST1,
KDM3A, NHERF1, FASN, LOC124903523, RNPEPL1, CP, RNA5SP146, HSF2, AP001062.2, ZNF25-DT, NOA1, ABCA7, SNORA5A, ZNF704, LINC02572, HCG27, AC092468.1, SNRPD1, ATP8B1-AS1, ARPC1A, ZFPL1, FBXO42, UMODL1, TDG, ENSG00000176222,
LOXL2-AS1, CDK3, MT-CO1, RNF114, SIRPB1, DDX3Y, NAT16, AL161937.1, CCM2L, MIDEAS-AS1, PON2, HLA-V, PPP3CC, AL158147.1, ENSG00000213204, DPY19L2P1, PHRF1, AMIGO2, YBX2, DPH5-DT, ENSG00000254014, ARV1, ENSG00000262660, C16orf95-DT, SOCS3,
MARK2, DCTD, C10orf88B, BNIP2, FASTKD4, ENSG00000260992, LOXHD1, SGPL1, RNPC3-DT, METTL14-DT, ENSG00000267750, ZNF821, MLLT1, MIR4777, MYOCOS, ENSG00000224988, RARS2, FAM135A-AS1, HOXA10-HOXA9, TACC3, COQ10A, CDC37, SNORA78, RN7SL209P, PNN-AS1,
RNF167, DPY19L3-DT, C8orf88, ITIH4, CLDN7, ENSG00000255198, RBM22, STT3A-AS1, MIR550A1, DHRS4, HOXD10, HTT, ENSG00000226652, TSNAX-DT, DCTN1, LINC00937, ARHGEF4, MASCRNA, NPTX1, AC025580.3, ADPGK, ENSG00000278200, ABCA2, LZTR1, MT-ND6,
SKIC2, NEDD8, BCAR1, AL390254.1, AHSA2P, TXNDC11, MAP4, CYB561D2, HCP5, H1-5, AC084125.1, EXO5, PIBF1, AC013394.1, CLN8, LEFTY1, PCED1B-AS1, PQBP1, LINC02833, PSMD12, ALYREF, UGT8, MIR7111, ENSG00000254610, ZNF837,
ENSG00000228600, ARHGAP25, DUSP12, ZNF391, TXNDC17, YIPF3, ENSG00000279140, CFAP184, NDRG4, SUMO2, ATAD3A, FCGRT, MIR345, AC092171.4, AL356017.1, PLAAT3, ENSG00000257681, UBE4B, SLC38A9, AC127002.2, SCAMP1, SCN1B, FARSA, CCDC69, ZNF350,
TRIM68, ENSG00000261427, AP4E1, MPDU1, DUSP22, METTL2A, NAGS, RNVU1-15, SLC22A1, RNF139-DT, H2BC5, SPAG8, CLASRP, ZNF878, NUTM1, WARS2-AS1, AL049840.3, FMNL1, MED19, COQ9, PRDX1, CAPN15, HNF4A-AS1, RABGAP1L, ENSG00000255234,
CEP131, RFX3, PSMB8, POLA1, LRRC32, RPS16P2, SNAPC5, SAP30-DT, LINC00857, BRWD1, GRIN1, CFAP298-TCP10L, MON2, CTSC, JMJD1C, ARGLU1, PPP6R2, OGFR, NRP1, FXN, NLRC5, NME6, RNU5E-1, JCAD, RABGGTA,
CAGE1, C12orf76, ENSG00000262481, AC026401.2, ENSG00000219159, DCP1B, ENSG00000272269, CLEC2B, DMPK, FXYD1, STRIP1, RUMY2, ENTPD8, PTPN4, H3-3A, ENSG00000244559, DENND11, ENSG00000257287, PLK3, EVA1C, WWP1, DOCK7-DT, CFAP206, CENPQ, THAP6,
BRD7, OAZ1, ACTG1, ENSG00000260170, ZKSCAN2-DT, TMEM18, ENTPD2, SRR, FIRRM, TRIM11-AS1, SNORD71, ADARB2-AS1, C1QTNF6, DAGLB, PDE7B, C1orf174, SUGT1-DT, ZNF671, SEZ6L2, RPL31P24, TBC1D10C, AKT3, MSANTD3, EXOC7, SNX27,
BCL6B, MIR6068, IL20, ZC3H13, LINC01315, PLXNB2, DEPDC5, PAQR5-DT, CACHD1, MIR34AHG, SLC4A8-AS1, METRN, AIF1L, ENSG00000225511, ENSG00000224167, IQANK1, SMARCAD1-DT, PCGF2, SORL1-AS1, AL590714.1, EMG1-1, COPB2-DT, RTN4, CDC42EP5, TMEM61,
EMID1, NAV2, TMEM43, AC005757.1, MIR4664, DLG1-AS1, SYDE2, AL358613.2, PCSK9, NOS1AP, STXBP3, ZFP30, HNRNPUL2-BSCL2, TRPC2, IFT43, EPSTI1, DIS3L, SLIT3, ZNF702P, GRAMD2B, MIGA2, POLB, RPRD1B, STYX, CMTM3,
CYP4F3, C2orf78, LINC01964, ITGB2-AS1, ENSG00000259424, TMEM184A, DSCAML1, GRPEL2, PELP1, PPP1R36, ENSG00000250770, ADM2, SS18L2, RPP38, SMPD2, VGF, MORF4L2, JSRP1, AC008738.1, ENTPD1-AS1, DUOXA1, CHCT1, ENSG00000272694, TUBB4B, TLCD3B,
RN7SL688P, DAZAP1, SFR1, HBA1, AC092112.1, MIR3153, LYZL2, FZD3, GEMIN8, METAP1D, FAM86B1, LINC02454, AP003396.3, ZNF319, GSTK1, LRRC8C, TMEM158, RNF150, SUCLG2-DT, MIR365BHG, CLEC3B, RPL19, LINC01775, ENSG00000231599, DPY19L4,
TGFB1, TOR2A, MKRN2OS, ENSG00000224086, AC116021.1, SLC25A17, CSNK2A1, ENSG00000272822, TCEAL3, AC009498.1, ADIPOR1, ENSG00000223782, NOTCH4, STX12, AL627230.4, ENSG00000224441, ZIC1, GTF3C2-AS2, PTCH1, XPO5, SLC2A5, IRF2BP2, RNF103-CHMP3, MELTF-AS1, FHIP1A,
ENSG00000159239, FNDC11, PACS1, PRPF39-DT, MIR3913-1, KAZN, ENSG00000264300, IRAK1BP1, KLHDC3, ENSG00000215105, EIF2B4, KRI1, SANBR, MAK, CXXC1, PDCD1LG2, GLUL, C1R, RNU6-1231P, ZNF784, AC106874.1, RBP5, CLCF1, ENSG00000225506, SLC25A34,
HYMAI, AC024575.1, FAM120A, ITGAV, BRME1, ASRGL1, MAP2K7, MAP9, UPF3B, BHLHE40, ENSG00000236807, CRYBG1, OXA1L-DT, RPL27, TRMT11, SP2, ZCCHC12, SLC1A3, ENSG00000282988, RN7SL258P, FAN1, ENSG00000259843, CRY1, ARHGEF17, BSG,
RPL17-C18orf32, CYGB, PLCG1-AS1, GPX1, ABLIM2, FAM24B, ATP5MK, KIAA0586, CATSPERZ, TULP2, LOC100130612, EBAG9, AL354707.1, LYSMD1, HBB, NAF1, TRAF1, FAM3D, SCMH1-DT, LINC02288, ICMT, AC018521.3, PMPCB, UBXN2B, DENND1B,
FAM187A, MCTS2, SLC25A19, RPL39, LOC124904535, ENSG00000263307, ENSG00000262099, RNY1P14, MCPH1, AC007603.1, AC011468.3, TEAD1, ELF3, RREB1, TM7SF2, NEK7, PSMB3, AC117394.2, DHRS4-AS1, GNB1L, STRN3, AL049747.1, SMG1P5, PDE2A, DGCR6,
SLC35H1, FBF1, NAGK, TRADD, ATP6V1G2-DDX39B, CCDC40, CHIC2, ENSG00000247381, LIMS1, PLXNB3, CCDC183, ENSG00000214347, ZNF256, INCENP, ENSG00000259784, HERPUD1, HIVEP1, NCSTN, GSPT2, USP12, PHETA1, USP54, ZNF507, FKBP15, ENSG00000282933,
CDKN1A, ENSG00000268858, TIMM21, NASP, RPL32, AC005323.1, ENSG00000253858, GCSAML, PTPN18, KDM2B, ZNF763, FAM204A, TLE3, ITGAL, MIR5695, RN7SL736P, AC068594.1, ZNF460, UQCRQ, ENSG00000266824, LINC02983, KLF4, CTNNA2, PMAIP1, MATR3,
CYTL1, CYB5D1, ENSG00000224616, AC003101.2, WARS1, IDH1-AS1, GSTO2, ENSG00000230530, ENSG00000279446, TSN, OBI1, FKTN, AC025370.1, ENSG00000238279, PRR3, KRABD4, SAMD3, CCDC88A, APOC3, ENSG00000223745, ZNF219, LSM14A, PISD, DRC8, ARF5
